# RARB (retinoic acid receptor beta)

Organism: Homo sapiens
Source: TFLink, small-scale evidence

Targets (55):
- CETP (cholesteryl ester transfer protein): inferred by curator [TRED]; PMID 17202159
- SMARCA1 (SNF2 related chromatin remodeling ATPase 1): inferred by curator [TRED]; PMID 17202159
- SLC5A5 (solute carrier family 5 member 5): inferred by curator [TRED]; PMID 17202159
- PTHLH (parathyroid hormone like hormone): inferred by curator [TRED]; PMID 17202159
- PRRG1 (proline rich and Gla domain 1): inferred by curator [TRED]; PMID 17202159
- HDAC1 (histone deacetylase 1): inferred by curator [TRED]; PMID 17202159
- PNRC1 (proline rich nuclear receptor coactivator 1): inferred by curator [TRED]; PMID 17202159
- KLF5 (KLF transcription factor 5): inferred by curator [TRED]; PMID 17202159
- S100A8 (S100 calcium binding protein A8): inferred by curator [TRED]; PMID 17202159
- S100A9 (S100 calcium binding protein A9): inferred by curator [TRED]; PMID 17202159
- IL2 (interleukin 2): inferred by curator [TRED]; PMID 17202159
- CDKN1B (cyclin dependent kinase inhibitor 1B): inferred by curator [TRED]; PMID 17202159
- TERT (telomerase reverse transcriptase): inferred by curator [TRED]; PMID 17202159
- ALPP (alkaline phosphatase, placental): inferred by curator [TRED]; PMID 17202159
- MAPK1 (mitogen-activated protein kinase 1): inferred by curator [TRED]; PMID 17202159
- KRT1 (keratin 1): inferred by curator [TRED]; PMID 17202159
- NCOA1 (nuclear receptor coactivator 1): inferred by curator [TRED]; PMID 17202159
- NCOA3 (nuclear receptor coactivator 3): inferred by curator [TRED]; PMID 17202159
- CREBBP (CREB binding lysine acetyltransferase): inferred by curator [TRED]; PMID 17202159
- IBSP (integrin binding sialoprotein): inferred by curator [TRED]; PMID 17202159
- RPE65 (retinoid isomerohydrolase RPE65): inferred by curator [TRED]; PMID 17202159
- CCND1 (cyclin D1): inferred by curator [TRED]; PMID 17202159
- MIF (macrophage migration inhibitory factor): inferred by curator [TRED]; PMID 17202159
- CRABP2 (cellular retinoic acid binding protein 2): inferred by curator [TRED]; PMID 17202159
- BCL2 (BCL2 apoptosis regulator): inferred by curator [TRED]; PMID 17202159
- CDH13 (cadherin 13): inferred by curator [TRED]; PMID 17202159
- THPO (thrombopoietin): inferred by curator [TRED]; PMID 17202159
- PLAAT4 (phospholipase A and acyltransferase 4): inferred by curator [TRED]; PMID 17202159
- SERPINF1 (serpin family F member 1): inferred by curator [TRED]; PMID 17202159
- PCK1 (phosphoenolpyruvate carboxykinase 1): inferred by curator [TRED]; PMID 17202159
- FGFR1 (fibroblast growth factor receptor 1): inferred by curator [TRED]; PMID 17202159
- TPO (thyroid peroxidase): inferred by curator [TRED]; PMID 17202159
- SMARCA2 (SWI/SNF related BAF chromatin remodeling complex subunit ATPase 2): inferred by curator [TRED]; PMID 17202159
- ADH5 (alcohol dehydrogenase 5 (class III), chi polypeptide): electrophoretic mobility shift assay, inferred by curator [HTRI, TRRUST]; PMID 22900683, 29087512, 1996113
- NOL3 (nucleolar protein 3): inferred by curator [TRED]; PMID 17202159
- POU1F1 (POU class 1 homeobox 1): inferred by curator [TRED]; PMID 17202159
- GSTP1 (glutathione S-transferase pi 1): inferred by curator [TRED]; PMID 17202159
- JUN (Jun proto-oncogene, AP-1 transcription factor subunit): inferred by curator [TRED]; PMID 17202159
- TGM1 (transglutaminase 1): inferred by curator [TRED]; PMID 17202159
- EP300 (EP300 lysine acetyltransferase): inferred by curator [TRED]; PMID 17202159
- KHSRP (KH-type splicing regulatory protein): inferred by curator [TRED]; PMID 17202159
- FBP2 (fructose-bisphosphatase 2): inferred by curator [TRED]; PMID 17202159
- SFTPB (surfactant protein B): inferred by curator [TRED]; PMID 17202159
- PTGS2 (prostaglandin-endoperoxide synthase 2): inferred by curator [TRED]; PMID 17202159
- AMH (anti-Mullerian hormone): inferred by curator [TRED]; PMID 17202159
- THBD (thrombomodulin): inferred by curator [TRRUST]; PMID 11036068, 29087512
- ICAM1 (intercellular adhesion molecule 1): inferred by curator [TRED]; PMID 17202159
- MYC (MYC proto-oncogene, bHLH transcription factor): inferred by curator [TRED]; PMID 17202159
- KRT19 (keratin 19): inferred by curator [TRED]; PMID 17202159
- PLAT (plasminogen activator, tissue type): chromatin immunoprecipitation assay, inferred by curator [HTRI, TRED]; PMID 17202159, 22900683, 19538480
- RARB (retinoic acid receptor beta): inferred by curator [ORegAnno, PAZAR, TRED, TRRUST]; PMID 12767074, 26578589, 18971253, 17202159, 29087512
- INS (insulin): inferred by curator [TRED]; PMID 17202159
- TG (thyroglobulin): inferred by curator [TRED]; PMID 17202159
- NKX2-1 (NK2 homeobox 1): inferred by curator [TRED]; PMID 17202159
- NCOR1 (nuclear receptor corepressor 1): inferred by curator [TRED]; PMID 17202159
